# SIHA

Organism: Homo sapiens
Source: Harmonizome dataset CCLE Cell Line Gene CNV Profiles
Set type: cell line
Association: gene-cell line associations by copy number variation of gene across cell lines
Measurement: copy number variation by microarray

High copy number (674):
NOL3, EXOC3L1, HSF4, MATCAP1, FBXL8, ELMO3, E2F4, MIR328, FBXL9P, TRADD, B3GNT9, TMEM208, SLC9A5, FHOD1, PHAF1, PLEKHG4, CIBAR2, LOC400548, LOC727710, LINC00311, MIR5093, COX4I1, KLHDC4, ZNF469, MIR5189,
ZFPM1, BANP, NOB1, NQO1, MIR140, UTP4, WWP2, ENKD1, C16orf86, CHTF8, GFOD2, SNTB2, HAS3, THAP11, EDC4, NRN1L, NUTF2, DPEP2, DPEP3, SLC12A4, DDX28, CTRL, ZFP90, SLC7A6OS, CENPT,
PSKH1, PLA2G15, SMPD3, SLC7A6, TSNAXIP1, NFATC3, PRMT7, ESRP2, CDH1, TANGO6, CDH3, VPS4A, NIP7, TMED6, MIR1538, COG8, PDF, TERF2, NFAT5, CYB5B, ZDHHC7, CRISPLD2, ZNF28, KLHL36, COTL1,
MEAK7, ZNF468, ZDHHC1, HSD11B2, AGRP, CES3, CIAO2B, CES2, CES4A, RIPOR1, TPPP3, CDH16, RRAD, CA7, PDP2, CBFB, KCTD19, CYBA, MVD, IL17C, LOC100506083, DDX19B, FCSK, DDX19A, ST3GAL2,
EXOSC6, AARS1, MAP1LC3B, C16orf95, FBXO31, MIR1910, CLMB, EMC8, KIAA0513, GINS2, GSE1, SLC7A5, JPH3, CA5A, DUS2, PARD6A, ACD, LCAT, PSMB10, CARMIL2, RANBP10, CES1, SNAI3, SNAI3-AS1, RNF166,
NAE1, MIR4722, CTU2, LOC100287036, LOC400558, LINC00304, ZNF778, CDH15, SLC22A31, SPATA2L, ACSF3, SPATA33, CHMP1A, CDK10, SNORD68, DPEP1, SPG7, CPNE7, RPL13, KCNG4, DNAAF1, HSDL1, TAF1C, ADAD2, USP10,
SNORD111, SNORD111B, COG4, LRRC36, GUSBP15, SMN2, SMA4, SMN1, GTF2H2B, SERF1B, SERF1A, MIR125A, MIRLET7E, MIR99B, SPACA6, ATP6V0D1, CTCF, FOXF1, MTHFSD, FLJ30679, FOXC2, FENDRR, FOXL1, LOC146513, LINC00917,
SMG1P7, WFDC1, TERB1, PABPN1L, TRAPPC2L, CDT1, APRT, GALNS, PIEZO1, ATP2C2, ANKRD11, HAS1, FPR1, PDRG1, OSGIN1, MLYCD, MBTPS1, NECAB2, SLC38A8, VPS9D1-AS1, VPS9D1, DUSP15, TTLL9, FOXS1, MYLK2,
TPX2, MIR1972-2, MIR1972-1, PDXDC2P-NPIPB14P, MIR3182, HSBP1, TK2, BEAN1, CDH5, LINC00920, MTSS2, VAC14-AS1, IL34, ZCCHC14, VAC14, IRF8, HSD17B2, XKR7, DYNC1LI2, CBFA2T3, LOC100129617, SPIRE2, ZNF276, SDR42E1, SF3B3,
CDH11, CKLF, CKLF-CMTM1, CMTM1, CMTM2, CMTM3, CDH8, CMTM4, URAHP, GAS8-AS1, PRDM7, DBNDD1, FPR2, AFG3L1P, MPHOSPH6, CENPBD1P, FANCA, MIR548AC, MIR4720, GAN, CENPN, CMC2, ATMIN, C16orf46, GCSH,
MC1R, TUBB3, TCF25, PLCG2, BCO1, FPR3, DEF8, DRC4, PKD1L2, CDH13, ZNF436-AS1, ZNF436, TCEA3, ASAP3, CDH9, PURPL, CMIP, MIR4719, TARS1, LOC340113, SLC45A2, RXFP3, ADAMTS12, GNAO1-AS1, LOC283856,
AMACR, C1QTNF3, RIMOC1, FBXO4, GRIN2A, LOC646719, SLC1A3, GDNF, PTGER4, MROH2B, TTC33, SNORD72, RPL37, LOC100506548, CARD6, PRKAA1, MIR3935, NUP155, CPLANE1, NIPBL, CCDC102A, DAB2, COQ9, DOK4, POLR2C,
C9, CCL17, CIAPIN1, CCL22, CX3CL1, SUB1, NPR3, CCL28, HMGCS1, SELENOP, CPNE2, SLC12A3, CETP, HERPUD1, NLRC5, LOC153684, LOC648987, ANXA2R, NIM1K, LOC100132356, ZBTB35, LSP1P3, ADGRG5, SARM1, IL7R,
KIFC3, SPEF2, OXCT1, FYB1, NADK2, MIR580, SKP2, LMBRD2, MIR548W, CES5A, PLCXD3, C7, MT1B, MT1F, MT1G, MT1X, MT1IP, MT1H, MT3, MT4, BBS2, AMFR, NUDT21, OGFOD1, MT1E,
MT1A, MT2A, MT1L, MT1JP, MT1DP, MT1M, TTC23L, RAD1, DNAJC21, BRIX1, AGXT2, CAPSL, UGT3A2, UGT3A1, RICTOR, PSME3IP1, KATNB1, DROSHA, MIR4279, C5orf22, MIR138-2, RSPRY1, ZFR, MTMR12, ARL2BP,
DRC7, MRPS30, CCDC152, TMEM267, ZC3H18, GHR, PAIP1, C5orf34, CDH6, NUP93, C1QTNF3-AMACR, ZNF319, MMP15, USB1, CFAP263, SPMIP8, CFAP20, ADGRG3, ADGRG1, WDR70, CNGB1, EGFLAM-AS4, EGFLAM, SLC46A1, EMP2,
SETD6, NDRG4, GINS3, SNORA50A, SNORA46, SLC38A7, GOT2, MIR3680-2, MIR3680-1, RANBP3L, GNAO1, ATF7IP2, NNT, GABARAPL2, ADAT1, TMEM170A, CHST6, PRLR, TERF2IP, KARS1, RAI14, OSMR, MIR3650, PLLP, GUSBP9,
CTRB2, ZFP1, LDHD, PRSS54, CSNK2A2, FGF10, TEKT5, CNOT1, WDR59, LINC01020, ICE1, CFDP1, SRD5A1, MIR4278, TENT4A, PCCB, LINC01018, UBE2QL1, LINC02145, MED10, RSL1D1, GSPT1, ZNRF1, RAB4B-EGLN2, RAB4B,
MIA, EGLN2, MIA-RAB4B, CTRB1, LITAF, LIFR, BCAR1, TVP23A, NUBP1, CFAP90, FASTKD3, MSL2, C6, SOX14, A4GNT, STAG1, TNFRSF17, NSUN2, IRX2-DT, IRX2, IRX1, ACTMAP, ITPKC, SNRPA, IL20RB,
TNP2, PRM2, PRM1, PRM3, ADAMTS16, SLC25A36, PXYLP1, SNN, FOXL2, FOXL2NB, PRR23B, PRR23C, NME9, PRR23A, DEXI, CIITA, CYP2A6, TAS2R1, MTRR, MIR4636, ADCY2, MIR4458, MIR4458HG, LOC729506, SNORD123,
SNHG18, LOC442132, DBR1, ARMC8, RMI2, CLDN18, TXNDC11, ATPSCKMT, DZIP1L, SLC35G2, NCK1, EPHB1, SOCS1, PISRT1, NFIC, SPSB4, BPESC1, MRAS, IRX6, IRX4, MMP2, LINC01019, CLEC16A, CAPNS2, LPCAT2,
PPP2R3A, CCT5, MARCHF6, ANKRD33B, ROPN1L, NDUFS6, MRPL36, MIR4277, CELF5, PDZD2, CNTNAP4, XRN1, IRX5, CRNDE, BCAR4, NMNAT3, RNF7, GRK7, ATP1B3, RBP1, RBP2, COL4A3, DIPK2A, ESYT3, FAIM,
CEP70, HCN1, DAP, SLC6A2, CES1P2, ZC3H7A, CMBL, LOC285692, SEMA5A, RASA2, TRPC1, PAQR9, LOC100507389, GOLPH3, MRPS22, COPB2, LOC100289361, U2SURP, CHST2, TRIM42, ZBTB38, PIK3CB, AKT2, TMEM231, SLC9A9-AS1,
RTN3, GK5, CHST5, LOC401177, PLS1, LOC728613, MIR4637, OTULINL, TFDP2, AXDND1, CDH18, MFF, HYDIN, ATL3, SNX29, ATR, BASP1-AS1, BASP1, SDHAP3, ANKH, OTULIN, LOC100130744, PCOLCE2, DNAH5, LRRC1,
IDH2, LPCAT1, NGRN, MIR4457, CLPTM1L, ZNF710, SLC6A3, MARCHF11, RETREG1, TTLL13, GDPGP1, CIB1, SEMA4B, ZNF622, TRIP13, ZIC4, ZIC1, POTEM, MYO10, MIR548AQ, CDYL2, BRD9, LOC100506688, MIR4635, NKD2,
CLSTN2, PLOD2, FBXL7, LRRC14B, CCDC127, PLEKHG4B, RIPK1, HTATSF1P2, NQO2, PLSCR4, PLSCR2, PLSCR5, SDHA, SLC6A19, PDCD6, SLC6A18, PLSCR1, CPA3, CPB1, AHRR, AGTR1, SLC9A3-OT1, MIR4456, PRDM9, EXOC3-AS1,
EXOC3, SLC9A3, PMCHL1, TERT, RHD, LOC340107, WWTR1-AS1, GYG1, HLTF, HLTF-AS1, RNF13, WWTR1, TM4SF4, HPS3, TRIO, COMMD2, ANKUB1, TM4SF1, CP, LINC01194, CDH12, CEP72, TM4SF18, HAP1

Low copy number (360):
OTUD6B, ATP5F1D, MIDN, MORC1, CIRBP-AS1, FILIP1L, CMSS1, CRISPLD1, HOOK1, EP300, CBARP, CIRBP, CYP20A1, ITGBL1, EIF3E, SBNO2, PGAP1, ABI2, DHRS4, PLEKHA7, ST3GAL1, GOLGA6L7, PDCD6IPP2, NPIPA1, WBP1L,
LINC02880, DEFA1, DEFA1B, DEFT1P2, DEFT1P, FANCM, PI4KA, CLASP2, SPANXN3, STK11, EPS15L1, MIS18BP1, MYO3B, POTEG, VCX2, ANKRD40, ZNF525, ZNF629, ZNF764, ZNF771, DCTPP1, SPATA21, LUC7L3, SEPHS2, MIR4518,
ZNF747, SNORA30, LOC730183, FBRS, LOC100862671, SRCAP, MYL11, SEPTIN1, TBC1D10B, ZNF48, LOC613037, MAPK3, GDPD3, ZNF689, ZNF785, ZNF688, DLX3, TMEM92, SAMD14, PDK2, DLX4, PPP1R9B, SGCA, COL1A1, H1-9P,
MRPL27, CHAD, ACSF2, RSAD1, LRRC59, EME1, CACNA1G-AS1, SPATA20, EPN3, MYCBPAP, CD2BP2, SLC35B1, FAM117A, FLJ45513, TAC4, KAT7, WFIKKN2, TOB1-AS1, TOB1, ZNF768, ITGAL, PHKG2, CFAP119, RNF40, CORO1A,
ALDOA, FIMP1, TLCD3B, YPEL3, TBX6, PPP4C, HOXB7, XYLT2, ABCC3, PELI2, DPYD, SMG1P5, C16orf54, MAZ, ZG16, KIF22, PRRT2, MVP, PAGR1, CDIPT, CDIPTOSP, SEZ6L2, ASPHD1, TMEM219, KCTD13,
CD19, MIR4517, NFATC2IP, RABEP2, LAT, SPNS1, SH2B1, ATP2A1, LOC100289092, PRR14, TUFM, ATXN2L, MIR4721, HOXB6, HOXB-AS3, FCGBP, HOXB8, LOC284080, QPRT, HOXB1, HOXB3, HOXB4, HOXB5, HOXB2, MIR10A,
SPN, RRN3P2, HIRIP3, NXPH3, PHB1, ITGA3, CACNA1G, PRAC1, MIR3185, PRAC2, HOXB13, HOXB9, MIR196A1, NFE2L1, SNX11, MIR1203, CBX1, C16orf82, SLC7A5P1, NME2, NME1-NME2, NME1, SPAG9, NGFR, PHOSPHO1,
FLJ40194, IL21R-AS1, APOBR, CLN3, IL27, NUPR1, SBK1, FLJ21408, CALCOCO2, GIP, ATP5MC1, UBE2Z, SNF8, COPZ2, CDK5RAP3, MIR152, NALCN-AS1, SPOP, SGF29, SULT1A2, MBTD1, TTLL6, PNPO, PRR15L, SP2,
IGF2BP1, GNGT2, ABI3, TBKBP1, KPNB1, TBX21, XPO6, PCCA, DOC2A, INO80E, KDM8, APOBEC3A, SLC15A5, MRPL45P2, NSMCE1, SP6, LRRC46, SCRN2, MRPL10, NPEPPS, KCNIP4, LRRC37A2, IL21R, GTF3C1, B4GALNT2,
FAM238C, TAOK2, WNT3, MYL4, OSBPL7, WNT9B, ZNF652, EFCAB13, RPRML, MIR5089, ITGB3, GOSR2, SULT1A1, ICAM2, PRR29, NSF, CDC27, SNORD104, SNORA50C, SPATA32, MAP3K14-AS1, ARHGAP27, KCNH6, ACE, FTSJ3,
PSMC5, TCAM1P, GH1, SMARCD2, CYB561, MAP3K14, FMNL1, MILR1, MIR3064, DDX5, MIR5047, POLG2, PLEKHM1P1, ARHGAP27P1, DCAF7, TACO1, STRADA, MAP3K3, LIMD2, LOC729683, CSHL1, SCN4A, CD79B, SNX29P2, MARCHF10,
MRC2, KATNIP, CACNG5, APOH, PACRG, METTL2A, LRRC37A, IL4R, CEP95, PSMD12, CCDC47, LRRC37A3, LINC02210, CACNG1, GNA13, AMZ2P1, PECAM1, CCND2, PRKAR1A, LOC644172, ERN1, KANSL1-AS1, ARF2P, TBX2, MIR634,
LINC02875, TLK2, RGS9, NACA2, TBX4, NOL11, SNORA38B, HEXIM1, HEXIM2, C17orf58, TBC1D3P2, EFCAB3, PLEKHM1, DDX42, TRIM16, KPNA2, CACNG4, MIR635, WIPI1, STH, C1QL1, CHCT1, ACBD4, BPTF, HELZ,
LOC440461, AXIN2, AMZ2, SMURF2, KCNJ2-AS1, HIGD1B, APPBP2, LINC00977, ABCA9, ABCA8, TANC2, NHERF1, NAT9, MIR3615, CD300LF, MIR4524A, MIR4524B, ABCA10, MIR4737, BOLA2, SLX1B-SULT1A4, SLX1A, SLX1A-SULT1A3, BOLA2B, SULT1A4,
SULT1A3, SLX1B, LOC613038, LOC606724, LOC388242, HEATR6, SCARNA20, TUBD1, NBEAL1, ABCA5
